Gene set: phosphatidate phosphatase activity
Species: Homo sapiens
Database: Harmonizome dataset GO Molecular Function Annotations 2023
Description: Catalysis of the reaction: a 1,2-diacylglycerol 3-phosphate + H2O = a 1,2-diacyl-sn-glycerol + phosphate. (Gene Ontology, GO_0008195)
Link: http://amigo.geneontology.org/amigo/term/GO:0008195
Set type: molecular function
Association: gene-molecular function associations from curated gene annotations
Measurement: association by literature curation

Genes (14):
LPIN1, LPIN2, LPIN3, PLPP1, PLPP2, PLPP3, PLPP4, PLPP5, PLPP6, PLPPR1, PLPPR2, PLPPR3, PLPPR4, PLPPR5
